Organism: Homo sapiens
Source: miEAA, GO Annotations indirect mature

microRNAs (68):
hsa-miR-103a-3p, hsa-miR-106b-5p, hsa-miR-107, hsa-miR-1224-3p, hsa-miR-1225-5p, hsa-miR-1229-5p, hsa-miR-125a-5p, hsa-miR-125b-5p, hsa-miR-1260a, hsa-miR-1260b, hsa-miR-1266-5p, hsa-miR-1295b-5p, hsa-miR-1305, hsa-miR-15a-5p, hsa-miR-15b-5p, hsa-miR-16-5p, hsa-miR-188-3p, hsa-miR-1912-3p, hsa-miR-195-5p, hsa-miR-2117, hsa-miR-216a-5p, hsa-miR-216b-5p, hsa-miR-29b-3p, hsa-miR-3121-5p, hsa-miR-3130-5p,
hsa-miR-3156-3p, hsa-miR-335-5p, hsa-miR-34a-5p, hsa-miR-3657, hsa-miR-3664-3p, hsa-miR-3691-3p, hsa-miR-374a-5p, hsa-miR-374b-5p, hsa-miR-424-5p, hsa-miR-4255, hsa-miR-4269, hsa-miR-4273, hsa-miR-4289, hsa-miR-4482-5p, hsa-miR-4514, hsa-miR-4518, hsa-miR-4524a-5p, hsa-miR-4524b-5p, hsa-miR-4669, hsa-miR-4672, hsa-miR-4692, hsa-miR-4711-3p, hsa-miR-4742-5p, hsa-miR-4789-3p, hsa-miR-497-5p,
hsa-miR-500a-5p, hsa-miR-501-5p, hsa-miR-503-3p, hsa-miR-503-5p, hsa-miR-511-5p, hsa-miR-5582-5p, hsa-miR-581, hsa-miR-592, hsa-miR-646, hsa-miR-6513-3p, hsa-miR-6715b-5p, hsa-miR-6758-3p, hsa-miR-6768-5p, hsa-miR-6830-3p, hsa-miR-6838-5p, hsa-miR-7156-5p, hsa-miR-7161-3p, hsa-miR-8485

microRNA set: NAD(P)+ transhydrogenase (B-specific) activity (GO:0003957)
